Guide to Pharmacology Chemical Ligands of Receptors
Organism: Homo sapiens
Source: Harmonizome
Chemical ligand-receptor interactions curated by experts

## 1-stearoyl-lysophosphatidylcholine
Genes: GPR119

## MCH (salmon)
Genes: MCHR1, MCHR2

## methyltestosterone
A 17beta-hydroxy steroid that is testosterone bearing a methyl group at the 17alpha position. (Chemical Entities of Biological Interest Ontology, CHEBI_27436)
Genes: AR

## incensole acetate
Genes: TRPV3

## pentostatin
Genes: ADA

## Rec 15/3079
Genes: HTR1A

## OPC-51803
Genes: AVPR1A, AVPR2

## pirenperone
Genes: HTR7

## fenofibric acid
A monocarboxylic acid that is 2-methylpropanoic acid substituted by a 4-(4-chlorobenzoyl)phenoxy group at position 2. It is a metabolite of the drug fenofibrate. (Chemical Entities of Biological Interest Ontology, CHEBI_83469)
Genes: CLCN1

## ipratropium
A propanoate ester that has formula C20H30NO3. (Chemical Entities of Biological Interest Ontology, CHEBI_5956)
Genes: CHRM1, CHRM2, CHRM3, CHRM4, CHRM5

## MZ-6-55
Genes: GHRHR

## mitotane
Genes: CYP11A1, CYP11B1

## acetyldigitoxin
Genes: ATP1A1

## allopurinol
A bicyclic structure comprising a pyrazole ring fused to a hydroxy-substituted pyrimidine ring. (Chemical Entities of Biological Interest Ontology, CHEBI_40279)
Genes: XDH

## conivaptan
Genes: AVPR1A, AVPR2

## fluticasone
Genes: NR3C1

## chelerythrine
A benzophenanthridine alkaloid isolated from the root of Zanthoxylum simulans, Chelidonium majus L., and other Papaveraceae. (Chemical Entities of Biological Interest Ontology, CHEBI_78373)
Genes: P2RX7

## GRN-529
Genes: GRM5

## fluspirilene
Genes: HRH1, HTR1A, HTR1D, HTR1E, HTR2A

## abarelix
A polypeptide compound composed of ten natural and non-natural amino acid resiudes in a linear sequence. (Chemical Entities of Biological Interest Ontology, CHEBI_337298)
Genes: GNRHR

## lithocholic acid
A monohydroxy-5beta-cholanic acid with a alpha-hydroxy substituent at position 3. It is a bile acid obtained from chenodeoxycholic acid by bacterial action. (Chemical Entities of Biological Interest Ontology, CHEBI_16325)
Genes: GPBAR1, NR1I2, VDR

## mini-TyrRS
Genes: CXCR1

## oleoyl-lysophosphatidylcholine
A lysophosphatidylcholine 18:1 in which the acyl group is specified as oleoyl and is located at either position 1 or 2. (Chemical Entities of Biological Interest Ontology, CHEBI_76083)
Genes: GPR119

## trifluoperazine
A member of the class of phenothiazines that is phenothiazine having a trifluoromethyl subsitituent at the 2-position and a 3-(4-methylpiperazin-1-yl)propyl group at the N-10 position. (Chemical Entities of Biological Interest Ontology, CHEBI_45951)
Genes: HRH1, HTR2A, HTR2C

## (R)-PIA
Genes: ADORA1, ADORA2A, ADORA2B, ADORA3

## compound 29 [PMID:17064898]
Genes: GRM1

## pranlukast
Genes: CYSLTR1, CYSLTR2

## L-741 626
Genes: DRD2, HTR2A, HTR2B

## 1DMe
Genes: NPFFR1, NPFFR2

## charybdotoxin-GLU32 analog
Genes: KCNN4

